Organism: Bos taurus
Source: Gene Ontology annotations
Aspect: molecular function
Evidence codes: IBA biological aspect of ancestor; IEA electronic annotation; ISS sequence or structural similarity

Genes annotated directly (3):
- PIP4K2A: enables, IEA; IBA
- PIP4K2B: enables, IEA; IBA
- PIP4K2C: enables, IEA; ISS; IBA

GO term: 1-phosphatidylinositol-5-phosphate 4-kinase activity
Catalysis of the reaction: a 1-phosphatidyl-1D-myo-inositol 5-phosphate + ATP = a 1-phosphatidyl-1D-myo-inositol 4,5-bisphosphate + ADP + H+.
Identifier: GO:0016309
Synonyms: PIP4K
Parent terms: is a phosphatidylinositol kinase activity
